ABC-type bile acid transporter activity (GO:0015432)
Mus musculus, miEAA, GO Annotations indirect mature

microRNAs (1):
- mmu-miR-1905
